Organism: Homo sapiens
Source: Harmonizome dataset WikiPathways Pathways 2024
Set type: pathway
Association: protein-pathway associations from curated pathways
Measurement: association by literature curation

Genes (34):
ACADM, CPT2, ACSL5, SLC25A20, ACSS2, LIPE, HADHA, ECHS1, ACAT1, ACSL4, ECI1, TPI1, CPT1A, GK2, ACADS, PNPLA2, ACSL3, DECR1, LPL, DLD, GK, GCDH, CHKB, ACADVL, HADH,
ACSL6, LIPC, CRAT, CPT1B, LIPF, ACSL1, HADHB, ACADL, GPD2

Set: Fatty acid beta oxidation
Link: https://www.wikipathways.org/pathways/WP143.html
